Organism: Drosophila melanogaster
Source: Gene Ontology annotations
Aspect: biological process
Evidence codes: IBA biological aspect of ancestor; IDA direct assay; IEA electronic annotation; IGI genetic interaction; IMP mutant phenotype

Genes annotated directly (19):
- per (period): involved in, IMP PMID:10677013; IMP PMID:8134384
- Kdm3 (Lysine demethylase 3): involved in, IMP PMID:29339751
- Kdm4A (Lysine demethylase 4A): involved in, IMP PMID:29339751; IEA
- Kdm2 (Lysine demethylase 2): involved in, IMP PMID:29339751
- JMJD7 (Jumonji domain containing 7): involved in, IMP PMID:29339751
- JMJD6 (Jumonji domain containing 6): involved in, IMP PMID:29339751
- Rh7 (Rhodopsin 7): involved in, IMP PMID:28489826
- slo (slowpoke): involved in, IMP PMID:17369364
- NPF (neuropeptide F): involved in, IDA PMID:21826659
- Pdfr (Pigment-dispersing factor receptor): involved in, IDA PMID:16242402; IMP PMID:16242403; IMP PMID:16242407; IDA PMID:20362452
- tim (timeless): involved in, IMP PMID:11333398
- NO66 (Nucleolar protein 66): involved in, IMP PMID:29339751
- na (narrow abdomen): involved in, IDA PMID:20362452
- JMJD5 (Jumonji domain containing 5): involved in, IMP PMID:29339751
- BTBD9 (BTB (POZ) domain containing 9): involved in, IBA
- HSPBAP1 (HSPB1 associated protein 1): involved in, IMP PMID:29339751
- Kdm5 (Lysine demethylase 5): involved in, IMP PMID:29339751
- Kdm4B (Lysine demethylase 4B): involved in, IMP PMID:29339751; IEA
- cry (cryptochrome): involved in, IGI with norpA PMID:28489826; IMP PMID:28489826

Further genes annotated to more specific terms (57):
- Ac3 (Adenylate cyclase 3)
- Adar (Adenosine deaminase acting on RNA)
- Atx2 (Ataxin-2)
- Bdbt (Bride of doubletime)
- Bx (Beadex)
- CkIIalpha (casein kinase IIalpha)
- CkIIbeta (Casein kinase II beta subunit)
- Clk (Clock)
- CrebB (Cyclic-AMP response element binding protein B)
- cu (curled)
- Cul3 (Cullin 3)
- cyc (cycle)
- DAT (Dopamine transporter)
- dco (discs overgrown)
- Dh44 (Diuretic hormone 44)
- disco (disconnected)
- dlg1 (discs large 1)
- dome (domeless)
- dysc (dyschronic)
- fbl (fumble)
- Fmr1 (Fragile X messenger ribonucleoprotein 1)
- foxo (forkhead box, sub-group O)
- Hk (Hyperkinetic)
- hop (hopscotch)
- Hr51 (Hormone receptor 51)
- Ih (I[[h]] channel)
- Ilp2 (Insulin-like peptide 2)
- Ilp3 (Insulin-like peptide 3)
- Irk1 (Inwardly rectifying potassium channel 1)
- ITP (Ion transport peptide)
- jet (jetlag)
- kairos (kairos)
- kay (kayak)
- lark (lark)
- Mef2 (Myocyte enhancer factor 2)
- Mid1 (Mid1)
- mir-279 (mir-279 stem loop)
- nej (nejire)
- Nf1 (Neurofibromin 1)
- Nipped-B (Nipped-B)
- Oga (O-GlcNAcase)
- Ork1 (Open rectifier K[+] channel 1)
- Pdf (Pigment-dispersing factor)
- Pka-R2 (Protein kinase, cAMP-dependent, regulatory subunit type 2)
- qsm (quasimodo)
- S6kII (Ribosomal protein S6 kinase II)
- sgg (shaggy)
- Sik3 (Salt-inducible kinase 3)
- slmb (supernumerary limbs)
- sxc (super sex combs)
- tara (taranis)
- Tdc2 (Tyrosine decarboxylase 2)
- tyf (twenty-four)
- unc79 (uncoordinated 79)
- unc80 (uncoordinated 80)
- upd1 (unpaired 1)
- vri (vrille)

GO term: circadian behavior
The specific behavior of an organism that recurs with a regularity of approximately 24 hours.
Identifier: GO:0048512
Synonyms: circadian rhythm behavior
Parent terms: is a rhythmic behavior; is a circadian rhythm
Child terms with annotated genes: eclosion rhythm (8); circadian sleep/wake cycle process (5); circadian sleep/wake cycle (10); locomotor rhythm (60)
